Organism: Rattus norvegicus
Source: Rat Genome Database disease ontology annotations
Evidence codes: ISO sequence orthology

Genes annotated directly (1):
- Pdcd6ip (programmed cell death 6 interacting protein): ISO from OMIM

Disease: primary autosomal recessive microcephaly 29
A primary autosomal recessive microcephaly that is characterized by small head circumference apparent at birth and associated with global developmental delay, impaired intellectual development, speech delay, and behavioral abnormalities and that has material basis in homozygous mutation in the PDCD6IP gene on chromosome 3p22.
Identifier: DOID:0051040
Synonyms: MCPH29
Parent terms: is a autosomal recessive primary microcephaly
